microRNA set: cellular carbohydrate metabolic process
Species: Mus musculus
Database: miEAA, miRPathDB GO Biological process mature

microRNAs (9):
mmu-miR-378b, mmu-miR-5110, mmu-miR-2861, mmu-miR-697, mmu-miR-1936, mmu-miR-151-3p, mmu-miR-463-3p, mmu-miR-151-5p, mmu-miR-206-3p
